# endocytosis involved in viral entry into host cell

Organism: Rattus norvegicus
Source: Gene Ontology annotations
Aspect: biological process
Evidence codes: IEA electronic annotation; ISO sequence orthology

Any endocytosis that is involved in the uptake of a virus into a host cell.

Genes annotated directly (3):
- Tpcn2 (two pore segment channel 2): involved in, IEA; ISO
- Jpt2 (Jupiter microtubule associated homolog 2): involved in, ISO
- Tpcn1 (two pore segment channel 1): involved in, IEA; ISO

Further genes annotated to more specific terms (8):
- Siglec1 (sialic acid binding Ig like lectin 1)
- Kiaa0319l (KIAA0319 like)
- Bacc1 (BPTF associated chromatin complex component 1)
- Eps15 (epidermal growth factor receptor pathway substrate 15)
- Ctsl (cathepsin L)
- Rnasek (ribonuclease K)
- Cav1 (caveolin 1)
- Cav2 (caveolin 2)

Identifier: GO:0075509
Synonyms: viral penetration via endocytosis followed by endosome disruption; virus endocytosis by host
Parent terms: is a symbiont entry into host cell
Child terms with annotated genes: receptor-mediated endocytosis of virus by host cell (9)
